# AF011889.5

Organism: Homo sapiens
Source: miEAA, NPInter mature

microRNAs (6):
hsa-miR-106a-3p hsa-miR-31-5p hsa-miR-339-5p hsa-miR-342-3p hsa-miR-362-5p hsa-miR-377-3p
